Organism: Homo sapiens
Source: DisGeNET, all sources
Class: Disease or Syndrome

Score 0.3 or more (176):
SLC22A4, TNF, PTPN22, CRP, IL6ST, CD28, CD40, CCR6, FCGR2A, HLA-DPB1, HLA-DRB1, IL2RA, IL6R, IL10, IRF5, CIITA, STAT4, TNFAIP3, TRAF1, TRAF6, PADI4, RUNX1, PTPN2, TYK2, PTPRC,
AGER, IL2RB, NFKBIL1, BLK, AFF3, REL, CDK6, CD244, MMEL1, ANKRD55, GATA3, NFKBIE, DNASE1L3, KIF5A, ARID5B, PLD4, ACAN, AHR, ANXA3, CAT, CSF2, CTLA4, RCAN1, ENO1, HLA-DQA2,
IFNG, CCN1, IL1B, IL1RN, IL6, CXCL8, IL18, MIF, MMP2, MPO, MTHFR, NCF2, TNFRSF11B, ABCB1, PON1, PTGS2, CCL21, SLC11A1, STAT1, TLR2, VEGFA, CXCR4, ADIPOQ, RASGRP1, FOXP3,
IL23A, SPRED2, CCN2, TNFSF14, DHFR, TNFRSF14, TAGAP, IRAK1, ALOX5, COL2A1, GC, HOXD13, TXNDC5, NCF1, GRK2, FASLG, ATIC, FPGS, IGFBP3, PRKCQ, PTGS1, CCL8, SOD2, GGH, PRDM1,
CP, MMP12, CD83, B3GNT2, ACKR3, PLB1, ADORA2A, STS, BGN, BMP4, FKBP5, CXCL2, HSD11B1, RBPJ, MMP10, SMS, IKZF3, CLEC12A, BCL2A1, BMP6, CAV2, CD2, CTSD, DDX6, GRK6,
HCLS1, HOXD10, NR4A3, GDF5, ABCC3, GPRC5A, LHX2, ABCC5, ABCC4, PXK, BDKRB2, CALD1, RUNX2, CD3E, CD5, ABCC2, HAPLN1, GSDME, F2, GART, NR3C1, HOXD11, IRF8, ITGA6, LCN2,
MARCKS, RAB8A, PLEK, POU3F1, PSG5, PTK2, RAP2A, CXCL6, TLE3, TMPO, TNFAIP2, ZFP36, TFPI2, SLC25A12, ABCG2, MAB21L2, TXNIP, LY96, DDIT4, GIN1, BAIAP2L1, COXFA4L2, ST6GALNAC5, MGARP, B3GNT9,
RGMB

Score 0.1 to 0.3 (475):
MMP14, ZAP70, DNASE2, HNRNPA2B1, HLA-A, HLA-B, HLA-C, HLA-DQA1, HLA-DQB1, ISG20, TAP2, CD226, PADI2, FCRL3, AIRE, DPP4, HLA-DMB, MICA, ATG5, AIF1, C5, MECP2, NOTCH4, CFB, CCR3,
HLA-DOA, HLA-DPA1, PTPN11, SFTPD, TNIP1, MICB, RAD51B, PRRC2A, DDX39B, LST1, TSBP1, CCL27, APOM, BACH2, PSORS1C1, C2, CASP10, CD247, CDSN, PRKCH, UBE2L3, NELFE, SYNGR1, RPP14, ICOSLG,
PHF19, UBASH3A, GSDMB, BTNL2, COG6, BLTP1, MACIR, ATP6V1G2, COL4A1, COL11A2, DAXX, ETFA, HSPA1L, ICAM3, IL12RB2, FADS1, MBP, PSMB8, PSMB9, RARB, TNXB, TPD52, TMEM187, NTN1, SH3PXD2A,
ELMO1, EMCN, SUPT20H, WDFY4, GPSM3, CARD9, MPIG6B, MYO18B, RTKN2, SMTNL2, NAT2, ABCF1, ACR, ACTB, AKT1, ALB, FAS, AR, BCL2, BSG, BTF3P11, BTK, DDR1, CASP3, CCNG2,
CD14, MS4A1, CD40LG, CD44, CD68, CDH11, CHI3L1, CLIC1, CCR5, CNTFR, ATF6B, CRH, CRK, CRYGD, MAPK14, CSNK2B, CSTF3, CYP21A2, DGKQ, DLG2, EGFR, EPHB2, ESR1, FCGR3A, FCGR3B,
FGF2, GPC5, FN1, GABBR1, GCH1, GEM, GFRA1, GNL1, GPI, CXCR3, GSTM1, GSTT1, GUCY1B2, HIF1A, HLA-DOB, HLA-DPB2, HLA-DQB2, HLA-DQB3, HLA-DRA, HLA-DRB4, HLA-DRB9, HLA-G, HMGB1, HSPA4, HSPD1,
ICAM1, IFNA1, IFNA13, IGF1, IL1A, IL2, IL4, IL7, IL9, IL13, IL15, IL17A, ILF3, CXCL10, ITPR3, JAK1, JAK2, JAK3, KDR, KIR3DL1, LEP, LGALS3, LMNA, LTA, MBL2,
MEFV, MAP3K4, MMP1, MMP3, MMP9, MMP13, MSH5, MSI1, MT-CO2, MTF1, MTX1, NFKB1, GNE, NOS3, NUP88, PBX2, PDCD1, PDE2A, SERPINA1, PIK3CA, PIK3CB, PIK3CD, PIK3CG, PLCL1, PLG,
POU5F1, PPIAP9, PPP1R10, MAPK1, MAPK8, PRL, PRTN3, PSMA4, RARA, RELA, RIT2, RNF5, RPL37A, RPS18, RPS19, S100A8, SAA1, VPS52, CCL2, CCL5, CCL20, CXCL12, SELE, SKIC2, SLC6A11,
SLC19A1, SOAT1, SPP1, STAT3, SUOX, SYT1, TAPBP, TCF19, TRBV20OR9-2, TGFB1, TIMP1, TLR3, TLR4, TNFRSF1A, TNFRSF1B, TP53, TRPS1, TYMS, VARS1, VCAM1, VDR, VIM, VIP, TRIM26, ZNF175,
ZSCAN26, BAG6, GPANK1, HSD17B8, OR2H2, AIMP2, CUL5, CDR3, DHX16, TNFSF11, TNFRSF11A, SYNGAP1, WHR1, SOCS3, RABEP1, IL32, PPT2, GRAP2, FADS2, GABBR2, CLOCK, MDC1, N4BP1, PRORP, RIPOR2,
CTIF, SMG7, TNFSF15, TSPAN5, TRIM10, HCG9, STAG1, NEBL, AGPAT1, CXCL13, AHSA1, CDC42EP3, CELF2, TNFSF13B, PHTF1, HCP5, PAPOLA, EHMT2, OS9, TRIM31, FAM107A, NRM, DKK1, PLCL2, PDS5A,
SIRT1, TNPO3, SDF2L1, ASF1A, RNF19A, RCHY1, POLDIP2, FBXW8, DKK3, IL37, IL17B, HPGDS, IL20, IL22, SNHG32, CPA4, WNT16, RAB14, CYRIB, IL17D, GDAP1, KRT20, CCHCR1, NECAB2, RSBN1,
RBFOX1, VPS37C, ENOX1, KIF26B, ACOXL, TCP11L1, CDK5RAP2, ZNF302, TRIM39, RETN, PRDM10, VARS2, PRR12, DENND1A, ANO8, NCOA5, C6orf47, LY6G5B, LY6G6D, IL21, PRDM16, CLSTN2, NOD2, GORASP1, WNK1,
PCDH15, DDA1, FTO, RNASEH2B, AGBL2, RPP21, ATAT1, SPSB1, ALPK1, SLC44A4, VWA7, LY6G6C, LY6G5C, POLR1HASP, PRRT1, EGFL8, OR5V1, OR12D3, UQCC2, PGBD1, HAVCR2, AIFM2, CEP89, PPIL4, NAV2,
TRIM15, IL33, IL17F, NLRP3, CSMD3, PHACTR3, RPL3P2, IP6K3, ZPBP2, RAVER1, RBM45, FLACC1, TRIM40, MUCL3, SGCZ, ASB15, DRAIC, IL34, IL23R, LINC01104, ZNF595, ERICH1, MDGA2, ZNF679, CLYBL,
CFAP20DC, TRIM39-RPP21, JAZF1, NKAPL, IL27, HCG27, WDR27, LY6G6F, MAGI3, HLA-S, LINC00294, HECTD4, TMEM235, HCG22, GALNT18, ZKSCAN4, TMEM179, SFTA2, COL11A2P1, LINC02649, LINC02656, GATA3-AS1, REL-DT, LINC00243, MCCD1,
TRIM26BP, MTCO3P1, MIR146A, MIR155, MIR223, DDR1-DT, HCG18, HCG17, BCL2L15, MYL12BP3, LRRC18, MIR499A, LINC00452, HLA-DPA2, CASTOR1, SNORA38, DCDC2C, ZDHHC20P2, TMPOP1, WAKMAR2, HNRNPA1P2, NONOP2, UBDP1, AP4B1-AS1, CYP4F23P,
PSMB8-AS1, MUC22, MSH5-SAPCD1, ATP6V1G2-DDX39B, PPT2-EGFL8, LINC01934, LNCPRESS1, LINC00824, TSBP1-AS1, CFAP20DC-AS1, C2-AS1, LOC102723407, ASB15-AS1, LOC102724971, LINC02356, LINC02357, LINC02571, ETV7-AS1, LINC01748, EHMT2-AS1, MDC1-AS1, MTCO2P12, LINC02196, HTD2, SMIM40

Score below 0.1, mostly text-mined (2070):
PARP1, CDKN2A, COMP, CX3CR1, ACE, FCGR2B, FOXO3, FOS, HLA-DMA, IL3, JUN, CX3CL1, THBS1, EBI3, CNTRL, CDC42EP1, HAVCR1, CCR2, CXCR5, C3, CSF1, IL4R, IL7R, MMP8, PRKN,
MAPK3, PTX3, RFC1, ADAM17, TPO, ARHGEF5, TNFRSF6B, IL18R1, TIMELESS, PTGES, LRPPRC, FSTL1, CARD8, SOST, TREM1, MYDGF, SYVN1, WG, LINC02605, ANGPT2, C4B, CALR, CASP1, CD19, CD34,
CD69, CTSK, ETS1, F2RL1, CFH, IL12B, KIR2DS1, LPA, NFE2L2, NOS2, OSM, P2RX7, SERPINE1, PML, PPARG, S100A9, SAA2, CCL3, TRIM21, TAC1, TLR5, TNFSF13, SEMA3A, ANP32B, CD274,
ICOS, MBL3P, MUL1, CDAN1, CBLL2, IFNL1, MIR21, ADM, ANGPT1, BDNF, BRAF, C4A, CAST, CASP8, CD86, DMD, ESR2, FLT1, FOLR2, GABPA, GCG, GLP1R, GZMB, HP, IL16,
IRF4, ITGAV, KIR3DL2, LAIR1, LGALS9, LIF, MDK, MYD88, NOTCH1, MAP2K7, CCL7, TEK, SUMO1, BEST1, WNT5A, XRCC1, ZBTB16, TNFRSF25, ADAM15, NR1I2, KLRK1, TBC1D9, IL17RA, IGHV3-69-1, IL21R,
CLEC4A, TLR7, GDE1, TLR9, BANK1, HAMP, HT, AGBL3, C4B_2, KLRC4-KLRK1, ADA, ADRB2, APOE, TNFRSF17, TSPO, VPS51, CD80, CD38, CDKN1A, CISH, CCR7, CNR2, CREB1, CTSL, CYP1A2,
DHODH, DNMT1, EGR1, FCGR1A, FOSB, MTOR, GSTM2, GSTP1, TNC, IGF1R, IGHG3, IL12A, ITGAM, ITGB1, JUNB, JUND, KLRB1, RPSA, LGALS1, MCL1, MDM2, CXCL9, NFATC1, NR4A2, PLA2G1B,
PLAU, PTEN, PTH, RAC1, RARRES2, ROS1, S100A4, S100A12, SP1, MAP3K7, TRB, TM7SF2, VEGFC, SOCS1, TNFSF10, TNFRSF10A, CFLAR, SQSTM1, ADAMTS4, GDF15, NFAT5, LILRB1, BTG3, NLRP1, ACAD8,
B3GAT1, HSPA14, CXCL16, DHX40, TSLP, TNFRSF13C, SLCO6A1, OLIG3, LINC01193, GSTK1, MIR126, MIR22, MIR221, MIR34A, KIR2DS2, SERPINA3, ACACA, ANXA1, APC, CCND1, C5AR1, CD1C, CD27, CDKN2D, CLU,
CCR4, CR2, CRABP2, CSF1R, CTNNB1, CYBB, DECR1, ATN1, S1PR1, LPAR1, EDNRA, EGF, F3, F9, FOXC1, FLNB, FPR2, GLB1, GPT, GRN, HLA-DRB3, HOXD9, HTR2A, IFNB1, IGFBP5,
IKBKB, IL5, CXCR2, IL10RA, ITGA1, KIR2DL2, KLRC1, LBP, LOX, CD46, MIP, MMP19, PAEP, PECAM1, PGF, PRKCA, PSMD7, REG1A, REN, S100A1, S100B, CCL3L1, CXCL5, SELL, SELP,
MAP2K4, SFRP1, SHBG, SLC22A5, FSCN1, SOX5, TAP1, TBX5, TPMT, TXN, VWF, USO1, TP63, ARHGEF2, MSC, IL18BP, NAMPT, RABEPK, LANCL1, NXF1, KHDRBS1, CXCR6, MALT1, EBNA1BP2, MMRN1,
SEC14L2, BBC3, IGHV3OR16-7, IGHV3-52, TRBV16, TRBV7-9, TRBC1, RMC1, IL19, ANGPTL4, IL26, STEAP4, EHMT1, CD276, IL38, TIMD4, LRG1, ARMH1, LCE3B, LCE3C, SUMO4, LOC390714, MIR10A, MIR145, MIR451A,
HOTAIR, ZGLP1, LOC105379528, H3P13, H3P28, AOC1, ACP5, ACTG1, ACTG2, ADAM10, ALOX15, APOB, AQP1, ABCC6, BMAL1, BCR, BGLAP, BMP2, CAMP, CCK, CD6, ENTPD1, CDC42, CCR1, CD55,
DBP, GADD45A, DNMT3B, DPEP1, E2F2, TYMP, ELAVL2, EPHB1, ERBB2, ERG, EZH2, FCGR1BP, FCN1, FHL1, FLG, FLT3LG, FRZB, MSTN, GDNF, GLS, CXCL1, GTF2H1, GTF2I, GUSB, GZMA,
HFE, HLA-DRB5, HMOX1, HOXC6, HSP90AA1, IDDM8, IGF2, IL1R1, CXCR1, TNFRSF9, IRF1, IRS1, ITGA4, ITGAL, ITGB2, KIR2DL1, KLRC2, KLRD1, LRP5, LTB, SMAD3, MAP3K5, FOXO4, MPG, MPP1,
MSRA, MTR, MTRR, MUC1, MYC, GADD45B, NCAM1, NFKBIA, DDR2, OGG1, OLR1, P4HB, PCSK6, PAK3, PDE3A, SERPINF1, PF4, PFKFB3, PIK3R2, PPIA, PRKCB, PROC, HTRA1, PSMD12, PTCH1,
PTHLH, RHO, RPS6KA3, CCL13, CCL18, CXCL11, SDC1, ST6GAL1, SLC22A1, SLPI, SST, STAT5B, SULT2A1, ABCC8, TACR1, TRA, TFF3, TIE1, TIMP2, TIMP3, TPI1, CRISP2, TNFSF4, TXNRD1, VIL1,
VTN, YY1, SLC7A5, H4C9, H4C1, H4C4, H4C6, H4C12, H4C11, H4C3, H4C8, H4C2, H4C5, H4C13, H4C14, PIK3R3, BECN1, FADD, CD84, HDAC3, APLN, PER2, CCRL2, FCGR2C, LPAR2,
XPR1, ASIC3, CD163, KL, FHL5, BMS1, SCO2, DDX39A, SPRY2, KLF2, NOD1, PDPN, TRAF3IP2, HPSE, LILRA3, ADRM1, ADAMTS5, CD160, SLC7A9, POLG2, ACOT7, ACSBG1, CLEC16A, DICER1, SMUG1,
NUP62, SH3BP4, SGSM3, PYCARD, DCTN4, GP6, TLR8, NCKIPSD, SIRT6, PADI3, SLCO1C1, ASPN, SLC52A1, ADI1, MEG3, SEMA6A, SIGIRR, HRH4, IFIH1, RAPH1, VTCN1, SCD5, PDCD1LG2, ADAMTS12, TLR10,
PRAM1, SPZ1, FCRLA, ORAI1, ABCC11, PRRT2, CTHRC1, H4C16, OSCAR, SIK1, PRSS55, COPD, ACTBL2, H3P44, NPSR1, MIR140, MIR143, MIR20A, MIR23B, MIR27A, MIR17HG, POTEKP, MIR323A, MIR338, H4C15,
POTEM, MUC5B, SIK1B, ABO, ADAM8, ADRA1A, ADRA2B, AFP, JAG1, ALDH1A1, ALPP, ANPEP, ANXA6, BIRC5, APP, APRT, KLK3, AQP9, AREG, ARG1, ASIP, ASPA, ATHS, ATM, BAK1,
BCHE, BCL6, BRS3, CA1, CAPG, CASP5, CASP7, CAV1, SERPINH1, CD1D, CD8A, CD22, TNFRSF8, CD48, CD70, ADGRE5, CDK2, CEBPD, CTSC, CFTR, CHAT, CHUK, LTB4R, CNR1, COX8A,
CPB1, CR1, ATF2, CREBBP, CRHR1, CSF3, CSK, CST3, CTSB, CYP2D6, CYP3A5, CYP17A1, CYP19A1, CYP26A1, DHCR7, DNASE1, DNTT, DR1, DRD2, TSC22D3, DUSP1, EDN1, EFNB1, EIF4EBP1, ELAVL1,
ELF3, ELK3, EPAS1, FBL, ETS2, F2R, PTK2B, FCER2, FCN2, FGB, FGF1, FGF13, FOXO1, FLT4, GAPDH, GAS6, GH1, CBLIF, CCR10, GPR15, GPR42, GPX1, GRP, GSK3B, MSH6,
HDAC1, HDGF, HGF, HIP1, NR4A1, HRAS, HSD11B2, HSPA8, DNAJB1, ICA1, ID1, IFNGR1, IGFBP1, IGHA1, IL1RAP, IL5RA, IL9R, IL10RB, IL11, IDO1, INHBA, INSR, INSRR, ITGA2, ITGAE,
ITGAX, KCNMA1, KIR2DL3, KIR2DS5, KLK1, KNG1, KPNA1, LDLR, LGALS2, LGALS3BP, LGALS8, LIG4, LRPAP1, SH2D1A, SMAD7, MCAM, MET, MFAP1, MFAP4, MKI67, MOG, MRC1, MRE11, MST1, MT-CO1,
MUTYH, MYO9B, NGF, NHS, NME1, NOS1, NOTCH3, NPPA, NT5E, ODC1, OXA1L, PAK1, PAM, PAX5, PCNA, PDC, PDE4A, PDE7A, PDGFRA, ENPP2, PGR, PITX2, PLA2G4A, POU2AF1, PRELP,
MAP2K1, PTN, RAC2, MOK, RAF1, PLAAT4, RB1, RBP2, RDX, RNASE2, RNF2, RORC, RPL17, SAA3P, SAT1, CCL4, CCL17, CCL19, CCL22, CCL25, SDC2, SLC2A3, SLC6A2, SUMO3, SUMO2,
SNCA, SOD1, SOD3, SPARC, SSRP1, SSTR4, STAT5A, STAT6, CNTN2, TBCA, GCFC2, TG, TGFA, TGM2, THBD, THOP1, THY1, TIA1, TLR1, TTR, TNFRSF4, TYROBP, UQCRFS1, VPREB1, WARS1,
WNT3, WNT10B, YWHAZ, IL1R2, TAM, RPS19, CUL1, SEMA7A, TNFSF12, TNFRSF10B, IL18RAP, NRP1, CCN6, SPHK1, MBD4, MBD2, PGLYRP1, PSTPIP1, PDCD5, KLF4, ADAMTS3, TBPL1, CCL4L2, IKBKE, SDC3,
FAM53B, HDAC9, PIEZO1, KEAP1, SPATA2, SH2B3, CALCRL, PRG4, SPRY1, RAMP2, CCL26, WARS2, SEMA4D, KAT5, IVNS1ABP, EBP, CCR9, PSIP1, IRAK3, KLF12, CASC3, COG2, KDM6B, BRD4, TMEM158,
ATRNL1, HSPB8, LAMP3, HPLH1, PDLIM3, DLL1, TRAV29DV5, TRAJ60, TRAC, SETD2, SENP1, A1CF, TBX21, SLC40A1, ADGRE2, G0S2, NOX4, ASCC1, ADIPOR1, PLEKHO1, TNFRSF12A, TRPV2, ADA2, TREM2, ARL15,
AHI1, ATG16L1, NAT10, CHD7, WDR11, CCL28, SLC12A9, CEMIP, AICDA, KIDINS220, MIB1, CIP2A, PHRF1, UBL5, IGAN1, TINAGL1, SEMA4A, CLEC7A, AGXT2, IRX1, ADIPOR2, RHBDF2, ASRGL1, FCRL4, JAM3,
ROPN1L, NLRC5, MINDY4, IL17RC, UBASH3B, INTS4, DNER, SAAL1, TIRAP, MIR155HG, C1QTNF3, C1QTNF6, TADA1, PPARGC1B, BTLA, DNAJB1P1, NLRP6, ASPM, VSTM1, MALAT1, CCL4L1, MIR132, MIR152, MIR17, MIR192,
MIR210, MIR214, MIR222, MIR29A, MIR30A, MIR98, ZFAS1, MIR346, MIR410, POTEF, MIR760, LINC01672, RPL17-C18orf32, LINC-ROR, LINC02210-CRHR1, A2M, AAVS1, ABCA4, ASIC1, ACP1, ACTA2, ACTN1, ADAR, ADCYAP1R1, ADORA3,
ADRB3, AGT, AGTR1, AGTR2, AHSG, AKT2, ALCAM, ALDH2, ALDH1A3, ALOX12, ALOX5AP, AMD1, AMD1P2, AMH, AMPD1, ANG, ANXA2, ANXA4, ANXA5, APAF1, APCS, BIRC2, BIRC3, XIAP, APOA1,
APOA2, ARG2, ARRB1, ARRB2, ASAH1, SERPINC1, ATF3, ATOH1, ATP1A1, ATR, AZGP1, BAX, BCL2L1, BCL3, BCS1L, BMP5, BMX, DST, BPI, BTN1A1, C3AR1, CA2, CA3, CACNA1S, CALM1,
CALM2, CALM3, CASR, KRIT1, CCNB1, FLVCR2, CD4, CD9, CD36, CD47, CD58, CD59, CD63, CD74, CD79A, CDA, CDK1, CDK4, CDK7, CDKN1B, CDKN2C, CDKN3, CEBPB, CECR, CENPE,
CEACAM8, CHGA, CHN2, CHRM3, CHRNA7, CIRBP, TPP1, CLTA, CMKLR1, PLK3, CNN2, COL1A1, COL1A2, COL4A5, COL9A2, COL12A1, KLF6, CPA1, CPB2, CLDN7, CPOX, CRABP1, CRHR2, CRKL, CSE1L,
CSF2RA, CSF3R, CSNK1E, CTH, CTRB1, CTSS, CUX1, CYB5A, CYBA, CYLD, CYP1A1, CYP2B6, CYP2C19, CYP2E1, CYP3A4, DCC, DCK, DEFA1, DEFA3, NQO1, SARDH, DNAH8, DOCK2, DSPP, DUSP2,
DUSP8, DVL2, DYRK1A, S1PR3, EDNRB, EFNB2, EGR2, EIF4E, EIF4G1, ELANE, ELN, EMD, MARK2, ENG, EPHA1, EPHA3, CLN8, EPO, ERBB3, ERCC2, EREG, ERV3-1, ESRRB, MECOM, EXT1,
F10, FABP5, FAP, FAT1, EFEMP1, FCGRT, FGD1, FGF4, FGF7, FGF9, FGFR1, FGFR3, FHL2, VEGFD, FOXJ1, FLNA, FLT3, FOLR1, FPR1, FTL, FUT4, GARS1, GATA1, GATA2, GATA4,
GCHFR, GCK, KAT2A, GCY, GDF2, B4GALT1, GHSR, GJA1, GCLC, GLI1, GNA12, GNAQ, GNB3, GNS, GPC1, GPLD1, GPR3, UTS2R, GPER1, GPR39, GRK5, GRB2, GRIA1, GRIK4, CXCL3,
PDIA3, GRPR, GSN, GTS, GYS1, GZMM, HAGH, HARS1, HAS1, HAS3, HCRTR1, HDC, HEXA, HEXB, HK1, HK2, HLA-DRB2, HLA-DRB6, HLA-E, HMGCR, HMMR, HNRNPC, HOXB2, HOXD4, HPRT1,
HRG, PRMT1, HES1, HSPA1A, HSPA1B, HSPA5, HSPB1, HSPB2, NDST1, IAPP, IDDM7, IDDM13, IFI16, IFI27, IFI35, IFIT2, IFIT1, IFNGR2, IGFBP4, IGFBP6, IGFBP7, IGH, IGKC, IL2RG, IL11RA,
IL12RB1, IL15RA, INS, INPP5D, IRAK2, IRF3, ISL1, ITGA2B, ITGA5, ITGA9, ITIH1, ITIH4, ITPR2, CD82, KCNA4, KCNQ1, KIR2DS3, KIR2DS4, KIR3DS1, KIT, KPNA2, KRTAP5-9, KRT5, KRT7, KRT8,
KRT13, KRT16, LAG3, LAIR2, LAMA3, LBR, LCAT, LCK, LECT2, LIFR, LNPEP, LOXL2, LRP1, LRP2, LRP6, LSP1, LTBR, LYZ, CAPRIN1, NAA10, SMAD1, MAL, MAPT, MARK1, MBNL1,
ADAM11, MDM4, MAP3K3, MGAT5, KITLG, MITF, MAP3K11, KMT2A, AFF1, MMP7, MMP15, MMP16, MMP17, MNAT1, MOBP, MOS, MSD, MSH2, MSH3, MSMB, MT-ND1, MTNR1B, MUC2, MUC3A, MUC4,
MUC5AC, MX1, MYCN, NBN, NCF4, NDUFA7, NDUFS3, NEDD9, NELL1, NEU1, NFATC2, NFIA, NFIL3, NFKBIB, NFYA, NNAT, NMT1, NONO, NPAS2, NPPB, NTRK1, NUCB2, OAP, OAZ1, ODF1,
OPRK1, P2RX1, P2RX3, P2RX4, P2RX5, P2RY1, P2RY2, P2RY11, PEBP1, FURIN, SERPINB2, PCBP1, PCSK1, PCYT1A, PDE4D, PDK1, ENPP1, PDPK1, PGK1, PGM1, PHEX, PI3, PIGR, PIM1, PIN1,
PKD1, PLA2G2A, PLAT, PLAUR, PLCG2, PLD1, SERPINF2, PLK1, PLTP, POLD1, POMC, PON2, POU2F1, POU2F2, PPARA, PPBP, PPM1A, PPP1R1A, PRCP, PRF1, PKN1, PRKCZ, MAPK9, MAPK10, MAPK13,
EIF2AK2, PROP1, PRSS2, MASP1, PSEN1, PSMB5, PSMB6, PSMD9, PTBP1, PTGER2, PTGER4, PTMA, PTMAP4, PTPN14, PTPRJ, PTPRK, RAG1, RAG2, RAP1A, RARG, RBP4, OPN1LW, RET, REV3L, RGS1,
RGS12, RHCE, GRK1, RMRP, RNASE1, RNASE3, BRD2, ROBO1, RORA, RPS4X, RRAS, RRM2, RXRA, RYR1, S100A10, S100A11, SAA4, SCD, SRL, CCL1, CCL11, CCL14, CCL23, CCL24, XCL1,
SDC4, SETMAR, SFRP2, SFRP4, SFRP5, SGCA, SGCG, SH3BP2, ITSN1, SHH, SLAMF1, SLC2A1, SLC3A2, SLC5A5, SLC7A4, SLC8A3, SLC22A2, SLIT3, SNAI2, SMO, SMPD1, SIGLEC1, SNAI1, SOX4, SPR,
SRC, AKR1D1, SRF, SRP54, SRY, RO60, SSB, ST2, STATH, STIM1, AURKA, TACR2, TACR3, TAGLN, TAL1, TAT, TBX1, TCEA1, TBX3, TCF3, TCF7L2, TCN2, TRAV6, TRD, TRG,
TRGC1, PPP1R11, CRIPTO, CRIPTO3, PRDX2, TEC, TEF, TEP1, TERF2, TERT, TF, NR2F1, TFDP1, TFF1, TFF2, TGFB2, TGFB3, TGFBI, TGFBR1, TGIF1, THAS, NKX2-1, TNNC1, TNNI3, TP73,
TPSAB1, TPT1, NR2C2, HSP90B1, TRAF3, TRAF5, HSP90B2P, CCT3, TRPC1, TRPC5, TRPM2, TTN, TYRO3, TYRP1, UBE2N, UBTF, UCN, UCP2, UGCG, UNG, UTRN, KDM6A, VAV1, VDAC1, VIPR1,
TRPV1, WNT1, XBP1, XBP1P1, XRCC4, SCG2, MANF, DEK, OPLL, TFEB, NTT, BRD3, CSRP3, FOSL1, FGF23, AAAS, HMGA2, SLC14A2, MIA, NCOA3, COLQ, EOMES, PLA2G10, RECK, CAVIN2,
GPR65, CILP, MAP4K3, PPM1D, PIR, KHSRP, STC2, PSMG1, HSD17B6, UNC5C, NCOA1, NUMB, MARCO, HYAL2, URI1, RIPK1, TNFSF9, TNFRSF18, CREG1, HESX1, SOCS2, CCN5, CCN4, PROM1, CDK5R1,
ALDH1A2, PER3, IER3, ARHGEF7, MTMR3, KYNU, RPS6KA4, HSPB3, PKD2L1, CLDN1, MTA1, SLC16A4, SLC16A3, P2RX6, SLC28A2, EBAG9, OSMR, DEDD, LRAT, RPS6KA5, AIMP1, PDLIM7, PIWIL1, ADGRG1, S1PR2,
SRSF11, MMP20, PPIG, LONP1, ZFYVE9, COX5A, CIAO1, CYP7B1, AIM2, IL27RA, CHST3, ATP6V1G1, GTF2IRD1, PRDX6, AKAP12, NCOR1, ISG15, LPIN2, MARF1, RIMS2, HDAC4, PCLAF, GIT2, TESPA1, GAB2,
NR1I3, HNRNPDL, HDAC6, HDAC5, BCL2L11, PARP2, DNAJB6, SLC17A4, DNM1L, PTPRU, G3BP1, CHST4, GDF11, RASGRP2, SLC17A2, CDK2AP2, IRX5, FSTL3, LILRB2, DNAJA2, CRISP3, CPQ, SPAG11B, YAP1, PRMT5,
CFDP1, TMEM147, MERTK, CLEC10A, FST, CREB3, SEMA6B, SEMA3C, MYBBP1A, CIB1, ZNRD2, BATF, ARPC1A, IFI44, NPC2, TRIM3, POSTN, DCTN6, YME1L1, MAP3K2, MASP2, CYSLTR1, NEU3, LYVE1, JTB,
SUB1, TMED2, IFI44L, RAB40B, IL24, LILRA1, LILRB3, LILRA2, PIM2, TPPP, DNAJB4, RCAN3, IL1RAPL1, KAT7, ADAMTS7, TREH, WIF1, CHEK2, CHP1, TREX1, B4GALT7, VSIG4, IKZF2, NR1I4, PUF60,
FOXJ3, SACM1L, CD93, SNW1, P2RX2, MAST3, ZNF292, MON2, SMG1, ZNF423, TAB2, CIC, PHLDB1, ARC, SATB2, SYNM, COTL1, HARS2, CABIN1, SNAPIN, DDAH2, LPAR3, DDAH1, FAM215A, AMACR,
CLEC5A, CD2AP, HSPBP1, PPP1R15A, PLD3, BRD1, CIZ1, QPCT, PRDX5, PART1, POT1, IBTK, LRIG1, LRIT1, KIFBP, FBXO2, CLEC4E, FGF21, SLC17A5, GREM1, RNU1-1, SMR3A, SIGLEC7, LAT, PELP1,
DKK2, IL36B, SIGLEC9, BMP10, RABGEF1, APOBEC3C, IGHV5-78, IGHV1-69, TRBV28, TRBV27, TRBV20-1, TRBV14, TRBV6-7, TRBV3-1, TRBV2, TRBC2, TRAV5, IGKV3D-15, IGKV1D-8, IGKV3-20, IGKV2-29, REM1, LAMTOR2, RGCC, HIPK2,
STXBP6, UHRF1, EFEMP2, KCNIP3, CD209, TAX1BP3, DEF6, PARD6A, IBD5, EXOSC1, TMED7, NDUFA13, RMDN1, IRAK4, DBR1, ZDHHC2, CLEC1B, RASL12, ZBTB7A, HOOK1, ISYNA1, NELFCD, ZC3HC1, SCLY, ATP6V1H,
SF3B6, GHRL, SPA17, IL20RA, IL20RB, H2BC12L, CYCS, TERF2IP, SIAE, SMOX, UGT1A10, UGT1A8, UGT1A7, UGT1A6, EGLN1, UGT1A4, UGT1A1, IL17RD, SAMD9, QPCTL, ZCCHC2, BLTP3A, CDKAL1, BANP, MARCHF1,
TTC38, AKIRIN2, PIWIL2, RMDN3, NADSYN1, THNSL2, IMPACT, SYBU, NLRP2, ZNF334, ATF7IP, DHX32, PAG1, SELENOS, CPAP, ANKH, METTL3, PPAN, LTB4R2, CYP26B1, SAR1A, SPHK2, BMAL2, DUSP22, PRDM8,
ADAMTS9, PCBP4, PCNP, PNPLA2, CD248, SLURP1, KIR2DL5A, ABHD6, REXO1, SRGAP1, EPB41L5, MAGEE1, GRHL3, MUC3B, RBPJP4, JAM2, IL22RA1, HIVEP3, TRPV4, PBOV1, EXOC4, SLC5A7, PPCDC, GAS5, MRPL17,
ERVK-6, ERAP2, STRA6, ROBO3, MMP25, DCLRE1C, CIAO3, ENGASE, P2RY12, IL25, CDCP1, CHID1, GGCT, AHNAK, ASPSCR1, BHLHE41, NKAP, SLC52A2, SPAG16, TIPE2, NLRX1, LRRC31, SHCBP1, CAMKMT, CCDC134,
TNIP3, NAA25, TRPM3, ZC3H12A, WDR26, EFHC2, FER1L4, PDGFD, TET1, PPP1R2C, CEP70, COL18A1, APOL6, SLC38A1, GDPD5, LBH, FIP1L1, MAP1LC3B, ARHGAP24, BCL2L12, FAM167A, PARP9, SESN2, ITCH, TMPRSS13,
ZNF644, DOT1L, MAP1LC3A, ZNF469, TMEM60, DNAJC14, DCLK3, LMLN, UCN2, GADD45GIP1, SLC60A2, MTDH, NAF1, CLEC6A, ORMDL3, BMS1P20, CDCA5, SLC46A1, GLCCI1, DBA2, UCN3, PRAP1, CYP2R1, TPH2, GGT6,
OSCP1, ADAD1, ZFP42, CD109, MUC17, NRSN1, SIRPA, PIWIL4, OR2AG1, PWAR1, QTGAL, PTPRVP, COMMD1, GPBAR1, RMDN2, CREBRF, AMOT, IFNLR1, KANK4, IDO2, NLRC3, TIGIT, C9orf72, LVRN, UNC5B,
DLEU7, SPESP1, ZBTB38, EBF3, TAC4, PCSK9, NCR3, IL4I1, PYDC1, IFNL2, H19, NEAT1, MIF-AS1, CYP4V2, RSPO2, CYCSP51, ZNF391, NMNAT3, HLA-P, PADI6, TICAM2, CYCSP52, MIA3, ENHO, PICSAR,
THEMIS, RTL1, RPS12P4, SAPCD1, CRIP3, LERFS, MIRLET7B, MIR106A, MIR125A, MIR137, MIR141, MIR142, MIR147A, MIR150, MIR16-1, MIR18A, MIR182, MIR183, MIR188, MIR193A, MIR196A2, MIR199A1, MIR199A2, MIR19A, MIR19B1,
MIR200C, MIR203A, MIR204, MIR212, MIR219A2, MIR23A, MIR26B, MIR27B, MIR29B1, MIR29B2, MIR301A, MIR320A, MIR33A, MIR34B, MIR34C, MIR7-1, MIR7-2, MIR7-3, MIR99B, TNFSF12-TNFSF13, CCDC88C, CALHM6, MIR135B, MIR148B, TARP,
PLF, MIR382, KIR2DL5B, MIR448, MIR363, MIR432, MIR181D, MIR498, MIR522, MIR506, MIR486-1, LINC00273, UCA1, SPAG11A, MIR539, PPAN-P2RY11, MIR421, MIR551B, MIR573, MIR590, MIR613, MIR633, MIR642A, MIR650, MIR663A,
SFTPA2, MIR671, MIR766, PSS, TSL, CDKN2B-AS1, MIR708, MIR887, C20orf181, TRAP, MIR1246, MIR1908, TMED7-TICAM2, MIR762, AAA1, GAPLINC, LOC100505909, LOC100506023, CNNM3-DT, OCLN, CASP12, H3P43, P2RX5-TAX1BP3, MIR4701, MIR4764,
PSC, MIR5571, MIR5100, MIR6089, MIR6716, MIR6785, THRIL, LOC102724334, LOC102725035, CDR1-AS, UPK3B, CERNA3, LOC106007493, LOC107987462, ERVK-32, C5-OT1, H3P8, H3P23, H3P19, H3P40

Disease: Rheumatoid Arthritis
UMLS: C0003873
